HNRNPK HepG2
Homo sapiens, ENCODE eCLIP, as collected in the RBP Gene Set Collection v1.0

Content: genes whose RNA carries reproducible eCLIP peaks of the protein in the named cell line

Bound RNAs (2084):
A2M, AAAS, AAMP, ABAT, ABCA1, ABCA11P, ABCA2, ABCA7, ABCB6, ABCC10, ABCC2, ABCC3, ABCC6, ABCD1, ABCD3, ABCD4, ABHD14B, ABHD17A, ABI1, ABR, ABTB2, ACACA, ACAD8, ACADS, ACADSB,
ACADVL, ACAP3, ACBD4, ACBD6, ACD, ACIN1, ACLY, ACOX3, ACSF2, ACSF3, ACSL3, ACSL4, ACSL5, ACSM3, ACSS3, ACTMAP, ACTN4, ACTR1B, ACTR3, ACYP2, ADAM17, ADAMTS13, ADAMTSL4, ADAMTSL5, ADAP1,
ADCK5, ADCY9, ADGRG3, ADGRG6, ADK, ADNP, ADRM1, AEN, AFDN, AFF1, AFMID, AFP, AFTPH, AGAP1, AGAP3, AGFG2, AGL, AGO2, AGPAT1, AGPAT3, AGT, AGXT, AHCY, AHSG, AJUBA,
AK2, AKT2, ALB, ALDH3A2, ALDH4A1, ALOX12P2, AMBP, AMDHD2, AMN, AMPD2, ANGEL1, ANKMY1, ANKRD11, ANKRD17, ANKS1A, ANO7, ANO9, ANP32A, ANPEP, ANTXR1, ANXA5, AOPEP, AP1G2, AP2A2, AP2M1,
AP3D1, AP5Z1, APEH, APMAP, APOB, APOC2, APOC3, APOC4-APOC2, APRT, ARAP1, ARF3, ARFGAP1, ARFGEF2, ARFIP2, ARFRP1, ARHGAP12, ARHGAP17, ARHGAP18, ARHGAP27, ARHGAP27P1-BPTFP1-KPNA2P3, ARHGAP33, ARHGAP35, ARHGDIA, ARHGEF1, ARHGEF10L,
ARHGEF12, ARHGEF16, ARHGEF18, ARHGEF2, ARHGEF28, ARHGEF40, ARID1B, ARID3A, ARID4B, ARMC5, ARMC6, ARPC2, ARPC4-TTLL3, ARRB2, ARRDC1, ARSA, ARVCF, ASAP1, ASAP2, ASB3, ASGR1, ASGR2, ASL, ASMER1, ASMTL-AS1,
ASPH, ASPSCR1, ASS1, ASXL1, ASXL2, ATAT1, ATE1, ATF6B, ATG16L2, ATG4B, ATIC, ATL2, ATM, ATN1, ATP11A, ATP2A1, ATP2A2, ATP5IF1, ATP5MC1, ATP5ME, ATP6V0A1, ATP6V1B1, ATP7B, ATP9A, ATP9B,
ATRN, ATXN1, ATXN10, ATXN1L, ATXN2, ATXN2L, ATXN7L1, AXIN2, B3GNT2, B4GALNT4, B4GALT2, B4GALT5, B4GALT7, BABAM2, BAIAP2L1, BAIAP2L2, BANP, BAX, BAZ2A, BBC3, BCAM, BCAN-AS2, BCAR1, BCAR3-AS1, BCL2L1,
BCL2L2, BCL2L2-PABPN1, BCL6, BCL9L, BCOR, BCORL1, BCR, BDH1, BEAN1, BEND7, BET1L, BICRA, BIRC6, BLACAT1, BLCAP, BLOC1S5-TXNDC5, BLTP3A, BMP1, BMP4, BMPR1A, BORCS8, BORCS8-MEF2B, BPHL, BPIFB2, BPTF,
BRD1, BRD4, BRPF3-AS1, BSDC1, BTBD19, BTBD2, BTF3L4, BUB3, BUD23, C11orf24, C1GALT1, C1orf52, C1RL, C20orf96, C22orf39, C2orf72, C3, C5, C6orf136, C6orf47-AS1, C6orf62, C8orf44, C8orf44-SGK3, CA5A, CABIN1,
CABLES1, CABLES2, CACNA1H, CAD, CADM1, CALCOCO1, CALCRL-AS1, CALU, CAMK2N1, CAMSAP3, CAMTA2, CANT1, CAPN10, CAPN12, CAPN15, CAPNS1, CAPRIN1, CAPZB, CARHSP1, CASC19, CCDC120, CCDC180, CCDC40, CCDC57, CCDC85C,
CCDC93, CCDC97, CCNI, CCNK, CCNL2, CCNY, CD63, CDC34, CDC42BPA, CDC42BPB, CDC42EP1, CDHR3, CDK16, CDK18, CDK6, CDKN1A, CDR2, CDRT4, CEACAM1, CEACAM19, CELF1, CELSR3, CEMIP2, CENPV, CENPX,
CEP104, CEP131, CEP170B, CEP350, CEP72, CEP95, CERK, CERS4, CES1, CFB, CFDP1, CFI, CFL1, CHD1L, CHD3, CHD4, CHD7, CHD8, CHD9, CHERP, CHFR, CHID1, CHKB, CHKB-CPT1B, CHLSN,
CHML, CHMP1A, CHMP3, CHMP4B, CHMP5, CHN2, CHPF2, CHPT1, CHRD, CHSY1, CIC, CIRBP, CISD3, CLASP1, CLASRP, CLCN6, CLCN7, CLDND2, CLEC16A, CLIC1, CLIP2, CLMN, CLPP, CLPTM1, CLPTM1L,
CLSTN1, CLUHP3, CMC1, CMIP, CMPK1, CNKSR1, CNNM2, CNNM3, CNOT3, CNOT4, CNP, CNTNAP1, COL18A1, COL27A1, COL9A3, COMMD10, COMT, COMTD1, COPB2, COPG2, COPS7B, COQ4, COQ8A, CORO7-PAM16, COX19,
COX20, COX4I1, CPLX2, CPPED1, CPSF1, CPSF6, CPSF7, CPT1B, CRACR2B, CRAMP1, CRAT, CREB3L2, CREBRF, CRELD1, CRIM1, CROCCP2, CROCCP3, CRTC1, CRTC2, CRYL1, CSAD, CSK, CSNK1A1, CSNK1E, CSNK1G2,
CST3, CTDNEP1, CTDSP1, CTDSP2, CTDSPL, CTIF, CTNNBIP1, CTNND1, CTNS, CTSA, CTSB, CTSD, CTSH, CTTN, CTU2, CUL4A, CUL7, CUL9, CUX1, CXXC5, CYB5R3, CYBA, CYFIP1, CYGB, CYP2W1,
CYRIB, D2HGDH, DAGLA, DAGLB, DANCR, DAP, DARS1, DAZAP1, DCAF7, DCAF8, DCBLD1, DCDC2, DCTN1, DCUN1D2, DDRGK1, DDX10, DDX11, DEAF1, DENND1A, DGCR8, DGKD, DGKZ, DHCR24, DHRS3, DHRSX,
DHX57, DIAPH1, DIDO1, DIP2A, DIP2B, DIP2C, DIS3L2, DLC1, DLEU1, DLEU2, DLG4, DLGAP4, DLGAP4-AS1, DLK1, DMPK, DMWD, DNAAF5, DNAH1, DNAJB12, DNAJC5, DNHD1, DNM2, DNMT3A, DOCK1, DOCK4,
DOCK5, DOCK6, DOK6, DOT1L, DPH1, DPP9, DPY30, DPYSL2, DROSHA, DSTYK, DUS2, DUS3L, DUSP16, DUSP3, DUSP9, DVL3, DYM, E2F4, E4F1, EBPL, ECH1, ECHDC2, ECHS1, ECPAS, EDC3,
EEA1, EEF1D, EEF1E1, EEF1E1-BLOC1S5, EEFSEC, EEIG1, EEPD1, EFHD2, EFNA2, EFR3A, EFTUD2, EGR1, EHBP1, EHBP1L1, EHMT1, EHMT2, EIF1, EIF1B, EIF2AK1, EIF2AK3, EIF2AK4, EIF2B5, EIF2S2, EIF2S3, EIF3D,
EIF3L, EIF4B, EIF4E, EIF4G2, EIF4G3, EIPR1, ELAVL1, ELL2, ELMO3, ELOVL5, ELP1, ELP5, EME2, EML4, ENAH, ENDOV, ENGASE, ENO1, ENO2, ENOSF1, ENPP1, ENSA, ENTPD2, ENTR1, EOLA2-DT,
EPB41, EPB41L4B, EPHA2, EPHB4, EPHX2, EPM2AIP1, EPN1, EPN2, EPS8L2, EPS8L3, ERBB2, ERBB3, ERF, ERGIC1, ERGIC3, ERI3, ERICH1, ERLEC1, ERV3-1, ESPN, ESRRA, ESYT2, ETFB, ETNK1, ETS2,
ETV4, ETV5, EVA1A, EVPL, EWSR1, EXD3, EXOC3L4, EXOC6B, EXOC7, EXT1, EZR, F2, F5, F7, FAAP20, FAF2, FAM117A, FAM120B, FAM120C, FAM171A1, FAM193B, FAM20A, FAM20C, FAM222B, FAM229A,
FAM99B, FANCA, FARP1, FARP2, FASN, FAT1, FBRS, FBRSL1, FBXL18, FBXO11, FBXO17, FBXO2, FBXO31, FCGRT, FCHSD2, FER, FGFR3, FGFR4, FHIP2B, FHL3, FKBP10, FKBP1A, FKBP1B, FLCN, FLII,
FLNB, FLOT1, FLOT2, FMNL2, FN1, FN3K, FN3KRP, FNDC3B, FOXA2, FOXJ3, FOXK1, FOXK2, FOXN3, FOXP1, FOXP4, FOXP4-AS1, FRAS1, FTCD, FTX, FUBP3, FURIN, FUT6, FXN, G2E3, GABRE,
GAK, GAMT, GANAB, GARS1, GASK1B-AS1, GATA2-AS1, GATAD1, GATAD2B, GBA2, GBF1, GCKR, GCLC, GDI2, GDPD5, GET4, GFPT1, GGA1, GID4, GIGYF1, GK, GLI4, GLMP, GLOD4, GLTP, GLUD1,
GMDS, GMDS-DT, GMPPA, GNAS, GNB3, GNG4, GNG7, GNL3, GOLGA2, GOLGA3, GOSR2, GOT1-DT, GPAM, GPATCH8, GPBP1, GPBP1L1, GPC3, GPHN, GPR107, GPR108, GPR35, GPR75, GPRC5C, GPT, GPT2,
GPX2, GRAMD4, GRB10, GRB7, GREB1, GRINA, GRK2, GRK5, GRTP1, GRWD1, GSE1, GSK3A, GSTA4, GSTT4, GTF2I, GTF2IP4, GTF2IP7, GTF2IRD1, GTPBP1, GTPBP2, GTPBP3, GTPBP4, GTPBP6, GUCD1, GUK1,
GUSBP11, H6PD, HABP4, HAGLR, HAPSTR1, HAUS5, HCFC1, HCG18, HCN3, HDAC10, HDAC4, HDAC5, HDLBP, HELZ, HERPUD1, HEXD, HGD, HGH1, HGS, HIBCH, HIPK2, HIPK3, HIRA, HISLA, HIVEP2,
HLF, HM13, HMBOX1, HMG20B, HMGA1, HMGA2, HNF1A, HNF1A-AS1, HNF4A, HNMT, HNRNPF, HNRNPM, HOMER3, HOMEZ, HPCAL1, HPN, HPRT1, HS2ST1, HS3ST3B1, HS6ST1, HSDL1, HSF4, HSPG2, HUWE1, HYAL3,
IDH3B, IDS, IFNAR2, IFNAR2-IL10RB, IGF1R, IGF2, IGF2BP1, IGF2BP2, IGF2BP3, IGFBP1, IKBKB, IL17RE, IL1R1, IL32, IL4I1, IL6ST, ILF3, IMPA2, INF2, INO80B, INO80B-WBP1, INO80E, INPP4A, INPP5A, INPP5D,
INPPL1, INS-IGF2, INSIG2, INSR, INTS1, INTS11, INTS6, IPO4, IQGAP2, IQSEC1, IRAK1, IRF2, ISG20, ISOC2, IST1, ITFG2, ITGB5, ITIH2, ITIH3, ITPR2, ITPR3, JAG1, JAK1, JAK3, JDP2,
JMJD1C, JMJD7-PLA2G4B, JPT1, KANSL1, KAZN, KCNC3, KCNIP2, KCNQ1OT1, KCTD13, KDELR2, KDM4B, KDM4C, KDM5A, KDM5C, KDM6B, KHDRBS1, KHSRP, KIAA0232, KIAA1671, KIF12, KIF13B, KIF1C, KIF2A, KIFC3, KILH,
KIZ, KLC1, KLC4, KLHDC4, KLHL17, KLHL23, KMT2A, KMT2B, KMT2D, KMT2E-AS1, KMT5B, KMT5C, KPNA6, KPNB1, KREMEN1, KRI1, KRT8, L3MBTL1, LAMA5, LAMB1, LAMB2, LARP1, LARP4B, LATS2, LBX2-AS1,
LCAT, LCLAT1, LCN12, LCOR, LEMD1, LENG8, LGALS3BP, LGR5, LIMK2, LINC-PINT, LINC00106, LINC00242, LINC00261, LINC00511, LINC00862, LINC00963, LINC01089, LINC01118, LINC01341, LINC01342, LINC01484, LINC01572, LINC03009, LINC03037, LITAF,
LLGL2, LMNA, LMTK2, LONP1, LPCAT1, LPP, LRCH3, LRCH4, LRMDA, LRP1, LRP5, LRPPRC, LRRC3, LRRC8D, LRRFIP1, LRSAM1, LSM7, LSS, LTB4R, LTB4R2, LTBP3, LTBR, LY6G5B, LY6S-AS1, LYRM4,
LZTR1, LZTS2, LZTS3, MACROD1, MACROH2A1, MAD1L1, MADCAM1-AS1, MADD, MAEA, MAGED1, MAGI1, MAGI1-IT1, MAGI3, MAML1, MAML2, MAN1A1, MAN2C1, MAP2K2, MAP2K4, MAP2K5, MAP2K7, MAP3K11, MAP3K14, MAP4, MAP4K3,
MAP4K3-DT, MAP4K4, MAPK1, MAPK12, MAPK1IP1L, MAPK7, MAPK8IP3, MAPKAPK2, MARK2, MARK4, MARS1, MASP2, MAT1A, MAT2A, MAU2, MAVS, MBD6, MBNL2, MBP, MBTD1, MCF2L, MCM3AP, MCPH1, MCRIP2, MCTS2,
MDC1, MDK, MECP2, MED12, MED13, MED13L, MED15, MED16, MEF2B, MEGF6, MEGF8, MEMO1, MEN1, MERTK, METTL22, METTL26, METTL27, MFHAS1, MFSD2B, MGAT4A, MGAT4B, MGAT5, MGMT, MGRN1, MHENCR,
MIA2, MICA, MICAL1, MICAL3, MICB, MIDN, MINK1, MIR1914, MIR22HG, MIR34AHG, MIR4713HG, MIR497HG, MIR647, MKLN1, MKNK1, MKNK2, MLLT1, MLLT10, MLLT6, MLXIP, MLXIPL, MLYCD, MMADHC, MMADHC-DT, MMD,
MMP24OS, MNT, MOV10, MPST, MPV17, MREG, MRGBP, MROH1, MROH6, MRPL20, MRPL21, MRPL4, MRTFA, MRTFB, MSI2, MTA1, MTCL2, MTERF4, MTG1, MTHFD1L, MTHFD2, MTM1, MTMR12, MTSS1, MTSS2,
MTUS1, MUC20-OT1, MVB12A, MVB12B, MX2, MXRA8, MYADM, MYO18A, MYPOP, MYRF, MYSM1, MZF1, N4BP2L1, N4BP2L2, NAA60, NAA80, NACA, NACC2, NADK, NAP1L4, NAPA, NAPB, NBEAL2, NBR2, NCBP3,
NCLN, NCOA3, NCOA4, NCOA6, NCOR2, NCR3LG1, NCSTN, NDST1, NDUFA11, NDUFA3, NDUFA7, NDUFB8, NDUFS7, NEAT1, NECAB3, NECTIN2, NEDD4L, NEDD8, NEDD8-MDP1, NEK3, NELFA, NELFB, NEU4, NF1, NFAT5,
NFE2L2, NFIA, NFIC, NFXL1, NGDN, NHERF1, NHSL1, NHSL3, NINL, NIPSNAP1, NKD1, NLGN2, NME4, NMNAT3, NOL4L, NOP53, NOP9, NOS1AP, NOTUM, NOXA1, NPAS2, NPDC1, NPEPL1, NPEPPS, NPIPA1,
NPIPA6, NPIPB11, NPIPB3, NPIPB5, NPIPP1, NPM2, NPR2, NPRL3, NR1H3, NR5A1, NR6A1, NRBP2, NRIP1, NRSN2, NRSN2-AS1, NSMCE2, NSMF, NT5DC1, NTMT1, NUBPL, NUMB, NUP62, NUTM2B-AS1, NXN, OAF,
OAZ2, OBSL1, OGFOD3, OGFR, OGG1, OGT, ONECUT2, OPLAH, OPN3, OSBPL2, OSBPL7, OSER1, OSGIN1, OSMR, OVCA2, PABIR2, PABPC1L, PACS1, PACS2, PACSIN2, PAK2, PAK4, PALM, PAM16, PAN2,
PAN3, PARD3, PARL, PARN, PBX2, PC, PCBP2, PCBP4, PCED1A, PCGF2, PCGF3, PCGF3-AS1, PCIF1, PCK2, PCM1, PCMTD2, PCNX1, PCSK6, PCSK7, PCYT2, PDCD6, PDCD6-AHRR, PDE4D, PDE8A, PDE9A,
PDIA4, PDIA5, PDK2, PDLIM7, PDPR2P, PDXP, PEDS1, PEDS1-UBE2V1, PEG10, PEG3, PER1, PEX10, PEX14, PFAS, PFKL, PGC, PGGHG, PGM3, PGS1, PHC2, PHC3, PHETA1, PHF1, PHF14, PHF8,
PHGDH, PHKB, PHKG2, PHLDB3, PHPT1, PHYKPL, PI4K2B, PI4KA, PICALM, PIDD1, PIEZO1, PIEZO2, PIGL, PILRB, PINX1, PIP4K2B, PIP5K1B, PIP5K1C, PITPNA, PITPNM2, PKD1, PKD1P1, PKD1P2, PKD1P3, PKD1P4,
PKD1P5, PKD1P6, PKD1P6-NPIPP1, PKDCC, PKM, PKN2, PKP3, PKP4, PLA2G4B, PLAG1, PLAGL2, PLCB1, PLCG1, PLCXD1, PLD1, PLD2, PLD3, PLEKHA7, PLEKHB2, PLEKHG2, PLEKHH3, PLIN3, PLLP, PLOD3, PLSCR4,
PLXNA1, PLXNA3, PLXNB1, PLXNB2, PLXNB3, PLXND1, PMM2, PNN, PNPLA2, POGZ, POLD1, POLE, POLL, POLR2A, POLR2E, POLR2J3, POLR3E, POLRMT, POR, PPA1, PPFIA1, PPIB, PPIL2, PPP1R10, PPP1R12C,
PPP1R37, PPP1R3E, PPP2R5C, PPP2R5D, PPP2R5E, PPP3CC, PPP6R2, PPRC1, PRAG1, PRDM2, PREPL, PRH1, PRKAA1, PRKAA2, PRKAB2, PRKACA, PRKCA, PRKCSH, PRKCZ, PRKD2, PRMT1, PRMT2, PRMT7, PROC, PROSER1,
PROSER3, PROX1, PROZ, PRPSAP1, PRR13P2, PRR14, PRR4, PRR5, PRR5-ARHGAP8, PRRC2B, PRRC2C, PRSS53, PRTG, PRXL2A, PSAT1, PSD4, PSMA5, PSMD3, PSME1, PSME2, PSME3, PSPH, PTBP1, PTBP2, PTCHD4,
PTGES2, PTK2, PTOV1, PTP4A1, PTP4A3, PTPN23, PTPRA, PTPRF, PTPRG, PTPRH, PTPRK, PTPRM, PTPRN2, PTPRS, PTPRU, PTTG1IP, PUF60, PUS1, PVRIG2P, PVT1, PWWP3A, PXDC1, PXN, PYGB, QPCTL,
QPRT, QRICH2, QSOX2, QTGAL, R3HDM2, R3HDM4, RAB10, RAB11B, RAB11FIP3, RAB17, RAB1B, RAB22A, RAB2B, RAB35, RAB3GAP1, RAB5B, RAB6A, RAB7A, RABGEF1, RABGEF1P1, RABIF, RABL6, RAD21, RAD23B, RAD54L,
RAE1, RAF1, RAI1, RALGAPA1, RALGAPA2, RALY, RANBP10, RANBP3, RANGAP1, RAP1B, RAPGEF1, RAPGEF5, RAPH1, RARA, RASGRF2, RASSF4, RBCK1, RBM10, RBM14, RBM14-RBM4, RBM19, RBM6, RBMS1, RBPJ, RBPMS,
RCBTB1, RCC1, RCC2, RCCD1, RCOR1, RCOR3, RECQL4, RELA, RELN, RER1, RERE, REV1, RFNG, RFX3-DT, RGL2, RGL3, RGS12, RHBDF2, RHBG, RHOBTB1, RHOF, RHOQ, RHOT1, RHPN2, RICTOR,
RILPL1, RIN2, RIPOR1, RN7SKP124, RN7SKP169, RN7SKP187, RN7SKP203, RN7SKP282, RNASEH1, RNASET2, RNF103-CHMP3, RNF121, RNF123, RNF126, RNF138, RNF144A, RNF145, RNF187, RNF208, RNF213, RNF214, RNF215, RNF38, RNF43, RNF44,
ROCK2, RPH3AL, RPL28, RPL37, RPS21, RPS4Y1, RPS6KA3, RPTOR, RRBP1, RREB1, RRP1, RRP1B, RRP7A, RSBN1L, RSF1, RTEL1, RTEL1-TNFRSF6B, RTKN, RUSC2, RUSF1, RXRA, RXRB, SACK1G, SACK1H, SAFB,
SAMD4A, SAMD4B, SAR1A, SARDH, SART1, SASH1, SAT2, SATB2, SBF1, SBNO2, SCAF1, SCAF8, SCAMP1, SCAMP4, SCAP, SCARB1, SCARF2, SCLY, SCRIB, SCRN1, SDC2, SDCBP2-AS1, SDR39U1, SEC14L1, SEC16A,
SEC23A, SEC23IP, SEC31A, SELENOO, SEMA3B, SEMA4G, SENP5, SENP6, SEPSECS-DT, SEPTIN10, SEPTIN9, SERF2, SERGEF, SERPINA1, SERPINA3, SERPINA6, SERPIND1, SERPINF1, SESN1, SESN2, SESTD1, SETD1B, SETD5, SETD6, SEZ6L2,
SF3A2, SFI1, SFXN2, SFXN4, SFXN5, SGCE, SGSH, SGSM2, SGTA, SH2B1, SH3BGRL3, SH3BP2, SH3BP4, SH3BP5-AS1, SH3D19, SH3PXD2A, SH3TC1, SH3YL1, SHANK2, SHANK3, SHB, SHC1, SHC2, SHLD1, SHROOM1,
SIGMAR1, SIN3B, SIPA1L1, SKI, SLC12A4, SLC12A7, SLC13A3, SLC13A5, SLC16A3, SLC17A9, SLC19A1, SLC1A5, SLC22A11, SLC22A23, SLC22A3, SLC22A31, SLC23A2, SLC25A10, SLC25A22, SLC25A25-AS1, SLC25A39, SLC26A11, SLC26A6, SLC27A1, SLC29A4,
SLC2A1, SLC2A4RG, SLC2A8, SLC2A9, SLC35C1, SLC35D2, SLC35E2B, SLC35H1, SLC38A10, SLC38A12, SLC38A3, SLC38A5, SLC38A7, SLC39A11, SLC39A13, SLC39A14, SLC39A5, SLC3A2, SLC43A1, SLC44A1, SLC47A1, SLC5A9, SLC66A2, SLC67A1, SLC6A11,
SLC6A6, SLC6A8, SLC6A9, SLC7A5, SLC9A1, SLC9A8, SLC9B2, SLC9D1, SLCO4A1, SLF2, SLFNL1-AS1, SLX9, SMAD3, SMAD3-DT, SMAD4, SMARCA1, SMARCA4, SMARCB1, SMARCC2, SMARCD1, SMC6, SMG5, SMG6, SMURF1, SMYD3,
SNAI3-AS1, SNAPC4, SND1, SNHG14, SNHG29, SNORC, SNRNP70, SNRPA, SNRPN, SNTB1, SNURF, SNX1, SNX24, SNX25, SNX5, SNX6, SOAT2, SOBP, SOCS5, SOCS7, SON, SORBS2, SORBS3, SORCS2, SOX5,
SOX9, SP2, SPACA6, SPATA20, SPATS2L, SPECC1L, SPECC1L-ADORA2A, SPEN, SPG7, SPHK1, SPHK2, SPIRE2, SPNS1, SPON2, SPOP, SPOPL, SPOPL-DT, SPPL2B, SPRED2, SPRY4-AS1, SPRYD4, SPTBN1, SRC, SRCAP, SRCIN1,
SREBF1, SREBF2, SRPK2, SRRM2, SRRT, SRSF3, SRXN1, SS18L1, SSBP4, SSH1, SSH2, SSH3, SSR1, SSR4, SSTR5-AS1, ST3GAL2, ST3GAL3, ST6GALNAC6, STAG1, STAG3L5P-PVRIG2P-PILRB, STARD10, STARD7, STAT3, STAU1, STC2,
STIM1, STK3, STK39, STK40, STOM, STPG3-AS1, STRN3, STRN4, STX16-NPEPL1, STX18-AS1, STX5, STXBP1, STXBP2, SUB1, SUCLG2, SUFU, SUGP2, SUGT1P4-STRA6LP-CCDC180, SULT1A1, SUMF1, SUN1, SUPT3H, SUPT5H, SVIL, SVIL-AS1,
SYMPK, SYN3, SYNE3, SYNGAP1, SYNJ2, SYTL1, SYVN1, SZT2, TAB1, TACC2, TAF4, TAFA5, TAMM41, TANGO2, TANK, TAOK2, TARBP1, TBC1D14, TBC1D16, TBC1D22A, TBC1D4, TBC1D8, TBC1D9B, TBCB, TBCD,
TBKBP1, TBL1X, TBL1XR1, TCAF1, TCEA2, TCF12, TCF20, TCF25, TCF3, TCF7, TCF7L2, TCFL5, TCIRG1, TDRP, TEAD2, TEAD3, TEAD4, TECPR2, TECR, TENT4A, TENT4B, TERF2, TERLR1, TESC, TEX14BP,
TEX22, TF, TFB1M, TFPI, TFR2, TGFBR2, TGFBR3, TGIF2, TGIF2-RAB5IF, TGM2, TGOLN2, THOP1, THPO, THRAP3, TIAL1, TICAM1, TIMM10B, TIMM44, TIMM50, TJAP1, TKFC, TKT, TLE5, TLK1, TLN1,
TM9SF4, TMC6, TMCO6, TMEM120A, TMEM127, TMEM143, TMEM144, TMEM165, TMEM175, TMEM177, TMEM181, TMEM184B, TMEM198B, TMEM214, TMEM276-ZFTRAF1, TMEM278, TMEM41B, TMEM43, TMEM59L, TMEM63B, TMEM89, TMEM8B, TMEM91, TMPRSS9, TMSB10,
TNFRSF10B, TNFRSF10D, TNFRSF14, TNFRSF1A, TNFRSF21, TNPO2, TNRC18, TNRC6A, TNS2, TNS3, TNXB, TOMM40, TOP1, TOP3B, TOX3, TP53INP2, TPCN2, TPD52L2, TPST1, TPT1-AS1, TPTEP2-CSNK1E, TRA2A, TRABD, TRAF4, TRAK1,
TRAM2, TRAP1, TRAPPC12, TRIB3, TRIM11, TRIM15, TRIM25, TRIM71, TRIM8, TRIO, TRIOBP, TRIP10, TRMT11, TRMT1L, TRNP1, TRPC4AP, TRPV1, TRRAP, TSC2, TSC22D4, TSFM, TSNARE1, TSSK3, TTC27, TTC28,
TTC38, TTC39C, TTC7A, TTI1, TTL, TTLL3, TTLL4, TTYH3, TUBG1, TUBG2, TUBGCP6, TUFT1, TULP4, TUT4, TVP23C, TVP23C-CDRT4, TWF2, TXNDC5, TXNL4A, TYK2, U2AF2, U2SURP, UBA1, UBA6-DT, UBAC2,
UBAP1L, UBAP2, UBAP2L, UBE2D2, UBE2F, UBE2F-SCLY, UBE2K, UBE2L3, UBE2V1, UBE2Z, UBE4B, UBFD1, UBR3, UBR4, UBXN4, UCK2, UCKL1, UGGT2, UICLM, ULK1, UNC13D, UNK, UPF1, UQCC1, URGCP,
URGCP-MRPS24, URM1, USP10, USP22, USP24, USP34, USP46, USP7, UTP4, UTRN, VAC14, VAMP2, VARS1, VASP, VAV2, VAX2, VEGFA, VEZF1, VMP1, VOPP1, VPS13A, VPS37C, VPS52, VPS54, VTI1A,
VWCE, WASF2, WASF3, WASH8P, WBP2, WDFY1, WDFY2, WDR13, WDR27, WDR33, WDR37, WDR45B, WDR5, WDR59, WDR6, WDR77, WDR97, WHRN, WIPI1, WIPI2, WNK1, WNK2, WNK4, WWOX, WWTR1,
XGY2, XPO1, XPO5, XRCC5, XXYLT1, XYLB, YAP1, YARS1, YBEY, YJEFN3, YLPM1, YPEL3, YTHDF2, YY1AP1, ZBED6, ZBTB7A, ZBTB7B, ZC3H11A, ZC3H12C, ZC3H14, ZC3H18, ZC3H3, ZC3H7B, ZC3HAV1, ZCCHC14,
ZCCHC7, ZDHHC18, ZDHHC7, ZDHHC8, ZER1, ZFAND3, ZFHX2-AS1, ZFHX3, ZFP30, ZFP36L1, ZFPM1, ZFR, ZFTRAF1, ZGPAT, ZHX2, ZHX3, ZIM2, ZKSCAN1, ZMIZ1, ZMIZ1-AS1, ZMIZ2, ZMYND8, ZNF107, ZNF117, ZNF160,
ZNF219, ZNF248, ZNF251, ZNF275, ZNF277, ZNF292, ZNF341, ZNF346, ZNF444, ZNF512B, ZNF516, ZNF556, ZNF579, ZNF598, ZNF605, ZNF644, ZNF652, ZNF703, ZNF710, ZNF721, ZNF746, ZNF76, ZNF767P, ZNF781, ZNF787,
ZNF83, ZNFX1, ZNRF1, ZNRF3, ZNRF3-IT1, ZSCAN5A, ZSWIM4, ZYX, ZZZ3
